Organism: Homo sapiens
Source: TFLink, small- and large-scale evidence (part 2 of 2)

Targets, continued:
MTA2, MTA3, MTARC1, MTARC2, MTBP, MTCL1, MTCL3, MTDH, MTERF1, MTERF4, MTF1, MTF2, MTG1, MTG2, MTHFD1, MTHFD1L, MTHFD2, MTHFD2L, MTHFR, MTHFS, MTHFSD, MTIF2, MTIF3, MTLN, MTMR10,
MTMR14, MTMR3, MTMR4, MTMR7, MTMR9, MTNAP1, MTOR, MTPN, MTR, MTRF1, MTRFR, MTSS1, MTTP, MTURN, MTUS1, MTX1, MTX2, MUL1, MUS81, MUTYH, MVB12A, MVD, MVP, MXD1, MXD3,
MXD4, MXI1, MXRA7, MYADM, MYBPC2, MYBPC3, MYC, MYCBP, MYCBP2, MYCN, MYD88, MYDGF, MYG1, MYH10, MYH9, MYL10, MYL12A, MYLIP, MYNN, MYO18A, MYO18B, MYO19, MYO1B, MYO1C, MYO1H,
MYO5C, MYO7A, MYO7B, MYO9A, MYO9B, MYOF, MYRF, MYT1, MYT1L, N4BP1, N4BP2, N4BP2L1, N4BP2L2, NAA15, NAA16, NAA25, NAA30, NAA35, NAA38, NAA40, NAA50, NAA60, NAA80, NAALAD2, NABP2,
NACA, NACAD, NACC1, NACC2, NADK2, NAE1, NAGLU, NAGPA, NAIF1, NALCN, NAMPT, NANOS3, NANS, NAP1L1, NAP1L4, NAPA, NAPEPLD, NARF, NARS1, NARS2, NAT1, NAT10, NAT14, NAT16, NAV2,
NBAS, NBEA, NBEAL1, NBEAL2, NBN, NBPF1, NBPF11, NBPF15, NBPF9, NBR1, NCALD, NCAM1, NCAM2, NCBP1, NCDN, NCK2, NCKAP1, NCLN, NCOA2, NCOA3, NCOA4, NCOA7, NCOR2, NCS1, NDC1,
NDC80, NDFIP1, NDFIP2, NDRG2, NDRG4, NDST1, NDST3, NDUFA10, NDUFA11, NDUFA5, NDUFA9, NDUFAF1, NDUFAF3, NDUFAF4, NDUFAF5, NDUFAF6, NDUFAF7, NDUFB10, NDUFB3, NDUFB6, NDUFB7, NDUFC1, NDUFC2, NDUFC2-KCTD14, NDUFS2,
NDUFS3, NDUFS5, NDUFS7, NDUFV1, NDUFV2, NDUFV3, NECAB1, NECAB2, NECAP1, NECTIN1, NEFL, NEFM, NEGR1, NEIL2, NEIL3, NEK10, NEK11, NEK3, NEK4, NEK7, NEK8, NELFA, NELFCD, NELL2, NEMF,
NEMP2, NEO1, NES, NET1, NETO2, NEU1, NEU4, NEURL2, NEURL3, NEURL4, NEUROD2, NEUROD6, NF1, NFAT5, NFATC2IP, NFATC3, NFATC4, NFE2L1, NFE2L2, NFE2L3, NFIA, NFIB, NFIC, NFIX, NFKB2,
NFKBIA, NFKBID, NFKBIL1, NFYB, NFYC, NHERF2, NHLRC2, NHLRC3, NHLRC4, NHSL2, NHSL3, NIF3L1, NIFK, NINJ1, NINJ2, NIPA1, NIPAL3, NIPSNAP2, NISCH, NKAIN4, NKAP, NKAPD1, NKIRAS1, NKIRAS2, NKX3-1,
NKX6-3, NLE1, NLGN2, NLK, NLRP12, NLRX1, NMD3, NME1, NME2, NME5, NME6, NMRAL1, NMRK1, NMRK2, NMT1, NMT2, NMU, NNMT, NNT, NOA1, NOB1, NOC3L, NOC4L, NOCT, NOD1,
NOD2, NOL10, NOL12, NOL3, NOL4, NOL4L, NOL6, NOL7, NOL8, NOL9, NOMO1, NONO, NOP10, NOP16, NOP2, NOP58, NOPCHAP1, NOSIP, NOTCH1, NOX4, NOX5, NPAS1, NPDC1, NPHP3, NPHP4,
NPHS1, NPLOC4, NPPA, NPRL2, NPTN, NPW, NQO1, NQO2, NR1D1, NR1D2, NR1H2, NR1H3, NR2C2, NR2F1, NR2F6, NR3C1, NR4A1, NR4A3, NR6A1, NRBF2, NRBP1, NRBP2, NRDC, NREP, NRF1,
NRG1, NRG2, NRL, NRM, NRP2, NRSN1, NRSN2, NRXN1, NRXN2, NRXN3, NSA2, NSD2, NSFL1C, NSG1, NSG2, NSL1, NSMAF, NSMCE2, NSMCE4A, NSMF, NSUN3, NSUN5, NSUN6, NSUN7, NT5C,
NT5C3A, NT5DC2, NTMT1, NTN4, NTNG2, NTRK1, NTRK2, NTRK3, NUAK1, NUB1, NUBP1, NUCB2, NUCLEOLIN, NUDT11, NUDT12, NUDT13, NUDT15, NUDT17, NUDT19, NUDT21, NUDT3, NUDT5, NUDT7, NUDT8, NUDT9,
NUF2, NUFIP2, NUMA1, NUMB, NUMBL, NUP107, NUP153, NUP160, NUP205, NUP35, NUP37, NUP42, NUP43, NUP58, NUP62, NUP88, NUP93, NUS1, NUSAP1, NUTF2, NUTM1, NVL, NXF1, NXN, NXNL2,
NXPE3, NXPH1, NYAP1, NYAP2, OARD1, OAS1, OASL, OAZ2, OBI1, ODAD3, ODAD4, ODAPH, ODC1, ODF2, ODR4, OFD1, OGFOD2, OGFRL1, OGG1, OGT, OLA1, OLFM1, OLFM2, OLFML2B, OMA1,
ONECUT1, OPA1, OPHN1, OPRK1, OPTN, OR13J1, OR51E1, ORAI3, ORC3, ORC5, ORMDL1, ORMDL2, OSBP2, OSBPL11, OSBPL1A, OSBPL3, OSBPL7, OSBPL8, OSBPL9, OSCP1, OSGEP, OSGEPL1, OSGIN1, OSGIN2, OST4,
OSTM1, OTOA, OTOF, OTUD7B, OTULINL, OXNAD1, P2RX3, P2RX4, P2RX6, P2RY12, P2RY6, P3H3, P3R3URF, P3R3URF-PIK3R3, P4HA1, P4HB, PAAF1, PAAT, PABPC4, PABPN1, PACS1, PACSIN1, PACSIN2, PADI1, PAF1,
PAFAH1B1, PAFAH2, PAG1, PAK2, PAK6, PALB2, PALLD, PALM, PALM2AKAP2, PALMD, PALS1, PAN2, PAN3, PANK1, PANK2, PANK3, PANX1, PAPLN, PAPOLG, PAPSS1, PAQR8, PARD6A, PARK7, PARN, PARP1,
PARP10, PARP12, PARP16, PARP2, PARP3, PARP8, PARP9, PARPBP, PARVB, PARVG, PATL2, PATZ1, PAXBP1, PAXIP1, PBK, PBLD, PBX2, PBX3, PBX4, PCBP2, PCBP3, PCBP4, PCCA, PCCB, PCDH1,
PCDH17, PCDH9, PCDHAC1, PCDHAC2, PCDHGB7, PCDHGC3, PCDHGC4, PCF11, PCGF1, PCGF2, PCID2, PCIF1, PCK2, PCLAF, PCLO, PCM1, PCMT1, PCNA, PCNP, PCNT, PCNX4, PCOLCE, PCSK1, PCSK2, PCSK4,
PCSK6, PCTP, PCYOX1, PCYT1A, PCYT1B, PDAP1, PDCD10, PDCD1LG2, PDCD2, PDCD4, PDCD6, PDCD6IP, PDCD7, PDCL, PDE11A, PDE12, PDE2A, PDE4B, PDE4C, PDE4D, PDE5A, PDE6D, PDE7B, PDE8A, PDE9A,
PDF, PDGFA, PDGFRA, PDGFRB, PDGFRL, PDHX, PDIA5, PDIA6, PDK1, PDK2, PDLIM2, PDLIM3, PDP1, PDPK1, PDRG1, PDS5A, PDSS2, PDXDC1, PDXK, PDXP, PDZD2, PDZD8, PDZRN3, PEAK1, PEAR1,
PEDS1, PEDS1-UBE2V1, PEF1, PELI1, PEMT, PER2, PES1, PET100, PEX1, PEX10, PEX11A, PEX11G, PEX12, PEX16, PEX2, PEX3, PEX39, PEX5, PFDN1, PFDN4, PFDN6, PFKFB2, PFKFB3, PFKFB4, PFKL,
PFKM, PFN1, PFN4, PGAM5, PGAP1, PGAP3, PGAP4, PGBD1, PGD, PGF, PGGHG, PGGT1B, PGLS, PGM2L1, PHACTR1, PHACTR2, PHACTR3, PHACTR4, PHAX, PHB1, PHC1, PHC2, PHF12, PHF14, PHF20,
PHF21A, PHF23, PHF3, PHF5A, PHF6, PHF7, PHIP, PHKA1, PHKA2, PHKG1, PHLDB1, PHLDB3, PHLPP1, PHOX2A, PHOX2B, PHTF2, PHYHD1, PHYHIP, PI4KB, PIAS4, PIDD1, PIEZO1, PIGB, PIGBOS1, PIGC,
PIGF, PIGK, PIGL, PIGM, PIGN, PIGO, PIGP, PIGQ, PIGS, PIGU, PIGV, PIGW, PIGX, PIH1D1, PIH1D2, PIK3AP1, PIK3C2A, PIK3C3, PIK3CA, PIK3CB, PIK3R1, PIK3R2, PIK3R3, PIKFYVE, PIM1,
PIN4, PINK1, PINLYP, PIP4K2B, PIP5K1C, PIP5KL1, PIPOX, PIR, PISD, PITPNB, PITPNC1, PITPNM2, PIWIL1, PJA1, PJA2, PJVK, PKD1L2, PKDCC, PKHD1L1, PKIA, PKIB, PKIG, PKM, PKN2, PKN3,
PKP2, PKP3, PLA2G1B, PLA2G6, PLAC8, PLAGL2, PLAT, PLAU, PLAUR, PLCB1, PLCB4, PLCD1, PLCD3, PLCD4, PLCG1, PLCG2, PLCH1, PLCL2, PLCXD1, PLCXD3, PLD1, PLD3, PLD5, PLEC, PLEKHA3,
PLEKHA4, PLEKHA5, PLEKHA6, PLEKHA8, PLEKHD1, PLEKHF2, PLEKHG2, PLEKHG3, PLEKHG5, PLEKHH3, PLEKHM1, PLEKHM2, PLEKHM3, PLK1, PLK4, PLP1, PLPBP, PLPP4, PLPP5, PLS1, PLSCR3, PLTP, PLXDC1, PLXNA2, PLXNC1,
PLXND1, PMAIP1, PMEPA1, PMF1, PMFBP1, PMM2, PMPCA, PMPCB, PMS2, PMVK, PNISR, PNKD, PNKP, PNMA1, PNMT, PNO1, PNPLA4, PNPLA6, PNPLA7, PNPO, PNPT1, PNRC1, PNRC2, POC1A, POC1B,
POC1B-GALNT4, POC5, POFUT2, POFUT3, POFUT4, POGK, POGLUT1, POGZ, POLA1, POLA2, POLB, POLD2, POLD4, POLDIP2, POLDIP3, POLE2, POLE3, POLG, POLG2, POLI, POLK, POLN, POLR1A, POLR1C, POLR1G,
POLR1H, POLR2A, POLR2B, POLR2C, POLR2E, POLR2H, POLR2J, POLR2J3, POLR2K, POLR2L, POLR2M, POLR3B, POLR3E, POLR3F, POLR3GL, POM121, POM121C, POMGNT1, POMP, POMT1, POMZP3, PON2, POP1, POPDC2, POU2AF2,
POU2F1, PPA2, PPARGC1A, PPCDC, PPCS, PPEF1, PPFIBP1, PPFIBP2, PPHLN1, PPIA, PPID, PPIF, PPIL2, PPIL3, PPIL4, PPIP5K2, PPM1A, PPM1B, PPM1D, PPM1G, PPM1K, PPME1, PPOX, PPP1CA, PPP1CB,
PPP1R10, PPP1R11, PPP1R12A, PPP1R12B, PPP1R12C, PPP1R13B, PPP1R13L, PPP1R14A, PPP1R15A, PPP1R15B, PPP1R16A, PPP1R18, PPP1R21, PPP1R26, PPP1R35, PPP1R37, PPP1R3B, PPP1R3C, PPP1R3D, PPP2CA, PPP2CB, PPP2R1A, PPP2R1B, PPP2R2A, PPP2R2B,
PPP2R2C, PPP2R2D, PPP2R3A, PPP2R5A, PPP2R5C, PPP3CA, PPP3CB, PPP3R1, PPP4R1, PPP4R2, PPP4R3A, PPP4R3B, PPP6C, PPP6R1, PPP6R3, PPRC1, PPT1, PPT2, PPTC7, PRAME, PRC1, PRCD, PRCP, PRDM10, PRDM15,
PRDM6, PRDM8, PRDM9, PRDX1, PRDX2, PRDX4, PRELID3A, PREPL, PREX1, PRG2, PRH1, PRICKLE1, PRKAA1, PRKAB1, PRKAG1, PRKAG2, PRKAR1A, PRKCE, PRKCH, PRKCI, PRKCSH, PRKCZ, PRKG1, PRKRA, PRKRIP1,
PRLHR, PRLR, PRMT1, PRMT5, PRMT7, PRMT9, PRNP, PRNT, PROSER1, PROSER3, PROX1, PRPF18, PRPF3, PRPF31, PRPF38B, PRPF39, PRPF4, PRPF40A, PRPF40B, PRPF6, PRPH, PRPSAP1, PRPSAP2, PRR11, PRR12,
PRR14, PRR14L, PRR18, PRR3, PRR36, PRR4, PRR5, PRR5L, PRR7, PRRC1, PRRC2B, PRRG2, PRRT1, PRRT2, PRRT3, PRRT4, PRSS35, PRSS48, PRTFDC1, PRTG, PRXL2B, PRXL2C, PSAP, PSAT1, PSD,
PSD3, PSD4, PSENEN, PSMA2, PSMA5, PSMA6, PSMA7, PSMB1, PSMB10, PSMB3, PSMB4, PSMB5, PSMB6, PSMB7, PSMC2, PSMC3IP, PSMC5, PSMC6, PSMD1, PSMD12, PSMD14, PSMD3, PSMD6, PSME3, PSME3IP1,
PSMF1, PSMG2, PSMG3, PSMG4, PSPC1, PSPH, PSRC1, PSTK, PSTPIP1, PTAFR, PTBP1, PTBP3, PTCD1, PTCD3, PTCH1, PTCH2, PTEN, PTGER2, PTGES3L, PTGFRN, PTGR1, PTGR2, PTH1R, PTH2R, PTK2B,
PTK6, PTK7, PTMA, PTN, PTOV1, PTPA, PTPN1, PTPN12, PTPN13, PTPN14, PTPN18, PTPN21, PTPN23, PTPRE, PTPRH, PTPRM, PTPRN, PTPRN2, PTPRU, PTRH1, PTRH2, PTRHD1, PTS, PUM1, PUM2,
PURA, PURB, PUS3, PUS7L, PUSL1, PVALEF, PVR, PVRIG, PWWP2A, PWWP3A, PXDC1, PXDN, PXMP4, PXYLP1, PYCR1, PYCR2, PYGM, PYGO1, PYGO2, PYM1, PYROXD2, PYURF, QDPR, QKI, QPCT,
QPCTL, QPRT, QTGAL, QTRT1, R3HCC1, R3HCC1L, R3HDM2, R3HDML, RAB11A, RAB11B, RAB11FIP1, RAB11FIP3, RAB11FIP5, RAB13, RAB18, RAB1A, RAB1B, RAB21, RAB26, RAB27A, RAB2A, RAB30, RAB31, RAB33A, RAB37,
RAB39A, RAB3C, RAB3D, RAB3GAP2, RAB3IL1, RAB40A, RAB40B, RAB40C, RAB4B, RAB5IF, RAB6A, RAB7A, RAB8B, RABEP2, RABEPK, RABGAP1L, RABGGTB, RABL2B, RABL3, RACK1, RAD1, RAD23A, RAD50, RAD51AP2, RAD51B,
RAD51C, RAD51D, RAD52, RAD9A, RAD9B, RADIL, RAET1E, RAG1, RAI1, RALA, RALB, RALBP1, RALGAPA2, RALGAPB, RALGDS, RALGPS1, RALY, RAMAC, RAMP1, RANBP10, RANBP2, RANBP3, RANBP6, RANBP9, RAP1B,
RAP1GAP2, RAP1GDS1, RAP2B, RAPGEF2, RAPGEF3, RAPGEF4, RAPGEF6, RAPH1, RARA, RARB, RARS1, RARS2, RASA1, RASA2, RASAL2, RASGEF1B, RASGRP1, RASGRP2, RASL10B, RASL12, RB1, RBAK, RBAK-RBAKDN, RBBP4, RBBP5,
RBBP9, RBCK1, RBFOX2, RBIS, RBL1, RBM12, RBM14, RBM15B, RBM17, RBM20, RBM22, RBM25, RBM26, RBM27, RBM28, RBM3, RBM39, RBM4, RBM43, RBM45, RBM48, RBM7, RBM8A, RBMS2, RBMS3,
RBMX, RBP1, RBP3, RBPJ, RBPJL, RC3H1, RC3H2, RCAN1, RCAN3, RCBTB2, RCC1, RCC1L, RCC2, RCCD1, RCHY1, RCOR1, RCOR3, RD3, RDH10, RDH11, RDH13, RDH14, RECQL5, REEP2, REEP6,
RELA, RELB, RELN, RELT, REPIN1, REPS1, RER1, RERE, RESF1, REST, RETREG1, RETREG2, REXO1, REXO2, REXO4, REXO5, RFC1, RFC2, RFC3, RFC4, RFK, RFLNA, RFX1, RFX2, RFX5,
RFXAP, RGL2, RGP1, RGS10, RGS12, RGS16, RGS20, RGS3, RGS4, RGS5, RGS7, RGS9, RGSL1, RHBDD1, RHBDD2, RHBDF1, RHBG, RHOBTB3, RHOC, RHOF, RHOQ, RIC8A, RIC8B, RIDA, RIF1,
RIIAD1, RIMKLA, RIMOC1, RIMS1, RIN1, RING1, RINT1, RIOK1, RIPOR1, RIPOR3, RIT1, RLIG1, RMC1, RMDN1, RMI1, RMI2, RMND1, RMND5A, RMP64, RNASE11, RNASE4, RNASEH1, RNASEH2A, RNASEH2B, RNASEK,
RNASEK-C17orf49, RND3, RNF11, RNF114, RNF123, RNF13, RNF130, RNF14, RNF141, RNF145, RNF149, RNF150, RNF157, RNF167, RNF187, RNF19A, RNF207, RNF208, RNF216, RNF220, RNF225, RNF32, RNF34, RNF38, RNF41,
RNF43, RNF44, RNF6, RNF7, RNFT1, RNGTT, RNH1, RNPC3, RNPEP, RO60, ROBO1, ROBO2, ROBO3, ROGDI, ROM1, ROPN1L, ROR2, RORB, RP1L1, RPA1, RPA2, RPA3, RPAIN, RPAP2, RPE,
RPH3AL, RPIA, RPL10A, RPL11, RPL12, RPL13A, RPL15, RPL17, RPL17-C18orf32, RPL18, RPL18A, RPL21, RPL22, RPL22L1, RPL23, RPL23A, RPL24, RPL26, RPL26L1, RPL27, RPL27A, RPL28, RPL29, RPL31, RPL32,
RPL34, RPL36, RPL36A, RPL36A-HNRNPH2, RPL37, RPL37A, RPL38, RPL39, RPL39L, RPL4, RPL41, RPL5, RPL6, RPL7, RPL7A, RPL7L1, RPL9, RPLP0, RPLP2, RPN2, RPP14, RPP21, RPP25L, RPP38, RPS11,
RPS12, RPS13, RPS14, RPS15A, RPS16, RPS17, RPS18, RPS2, RPS20, RPS24, RPS25, RPS26, RPS27, RPS27A, RPS29, RPS3, RPS3A, RPS4X, RPS5, RPS6, RPS6KA1, RPS6KA2, RPS6KA5, RPS6KB1, RPS6KB2,
RPS6KL1, RPS7, RPS8, RPTOR, RPUSD2, RPUSD4, RRAGA, RRM1, RRM2, RRM2B, RRN3, RRP15, RRP1B, RRP7A, RRP9, RSBN1L, RSF1, RSL24D1, RSPH3, RSPO4, RSPRY1, RSRC1, RSRC2, RSRP1, RTBDN,
RTCA, RTEL1, RTEL1-TNFRSF6B, RTF2, RTKN, RTL6, RTL8A, RTL8B, RTL9, RTN3, RTN4, RTN4RL1, RTRAF, RTTN, RUFY1, RUFY2, RUFY3, RUMY1, RUMY2, RUNDC1, RUNDC3A, RUNDC3B, RUNX1, RUNX1T1, RUSC1,
RUSC2, RUVBL1, RUVBL2, RWDD2B, RXFP4, RXRA, RYK, S100A10, S100A11, S100A2, S100A3, S100A4, S100A6, S1PR2, SAAL1, SAC3D1, SACK1A, SACK1D, SACM1L, SAFB2, SALL4, SAMD10, SAMD13, SAMD14, SAMD4A,
SAMD4B, SAMD9, SAMM50, SAMTOR, SAP30, SAP30BP, SAPCD1, SAPCD2, SAR1B, SARDH, SARM1, SARNP, SARS2, SART1, SART3, SASH1, SATB1, SAV1, SAXO1, SAXO6, SAYSD1, SBDS, SBF2, SBK1, SBNO2,
SC5D, SCAF11, SCAMP2, SCAMP5, SCAND1, SCAND3, SCAP, SCAPER, SCARB1, SCD, SCFD1, SCG3, SCHIP1, SCLY, SCMH1, SCN1A, SCN1B, SCN2A, SCN3B, SCN8A, SCNM1, SCNN1G, SCO1, SCOC, SCPEP1,
SCRIB, SCUBE1, SCUBE2, SCYL2, SCYL3, SDAD1, SDC1, SDC2, SDC3, SDC4, SDCBP, SDCBP2, SDCCAG8, SDE2, SDHAF2, SDHAF3, SDHC, SDK1, SDK2, SEC11A, SEC11C, SEC13, SEC14L1, SEC22B, SEC22C,
SEC23IP, SEC24D, SEC31A, SEC31B, SEC61A1, SEC61B, SEC62, SECISBP2, SECISBP2L, SEH1L, SELENBP1, SELENOH, SELENOI, SELENOM, SELENOW, SELPLG, SEM1, SEMA3A, SEMA3C, SEMA3D, SEMA3E, SEMA3F, SEMA4B, SEMA4D, SEMA4F,
SEMA5B, SEMA6A, SEMA6B, SEMA6D, SENP1, SENP2, SENP3, SENP6, SEPHS1, SEPTIN1, SEPTIN11, SEPTIN2, SEPTIN7, SEPTIN8, SEPTIN9, SERAC1, SERBP1, SERF2, SERINC1, SERINC2, SERINC3, SERP1, SERPINB6, SERPINB8, SERPING1,
SERPINH1, SERPINI1, SERTAD1, SERTAD2, SERTAD3, SERTAD4, SESN1, SESN2, SESN3, SETBP1, SETD2, SETD5, SETD7, SETD9, SETDB1, SETX, SEZ6L2, SF1, SF3A1, SF3A3, SF3B1, SF3B2, SF3B3, SF3B4, SF3B6,
SFI1, SFMBT2, SFPQ, SFR1, SFSWAP, SFT2D2, SFTPB, SFXN2, SFXN5, SGF29, SGK1, SGMS1, SGO1, SGO2, SGPP1, SGSH, SGSM2, SGTA, SH2B1, SH2B2, SH2D2A, SH2D3C, SH2D4B, SH2D5, SH2D6,
SH3BGRL2, SH3BP1, SH3BP2, SH3BP4, SH3BP5L, SH3GL1, SH3GLB1, SH3GLB2, SH3PXD2A, SH3RF1, SH3RF3, SH3TC1, SH3YL1, SHANK2, SHC1, SHC4, SHD, SHISA3, SHISA4, SHISA5, SHKBP1, SHLD3, SHMT1, SHOC2, SHPRH,
SHQ1, SHROOM1, SIAH1, SIAH2, SIAH3, SIDT2, SIGIRR, SIGMAR1, SIK2, SIL1, SINHCAF, SIPA1, SIPA1L1, SIPA1L2, SIRAL1, SIRAL2, SIRPA, SIRT4, SIRT6, SIRT7, SIX3, SIX4, SIX5, SKA2, SKA3,
SKAP1, SKIC2, SKIC3, SKIC8, SKIDA1, SKP1, SLA, SLAIN2, SLBP, SLC10A4, SLC11A2, SLC12A6, SLC12A8, SLC14A1, SLC15A2, SLC16A11, SLC16A2, SLC16A3, SLC17A2, SLC17A7, SLC17A9, SLC18A1, SLC18A3, SLC19A1, SLC1A1,
SLC1A5, SLC20A2, SLC22A11, SLC22A17, SLC22A4, SLC23A1, SLC24A1, SLC25A1, SLC25A10, SLC25A11, SLC25A12, SLC25A13, SLC25A19, SLC25A22, SLC25A24, SLC25A25, SLC25A3, SLC25A32, SLC25A33, SLC25A38, SLC25A4, SLC25A40, SLC25A42, SLC25A44, SLC25A45,
SLC25A51, SLC26A11, SLC26A2, SLC26A6, SLC27A3, SLC29A1, SLC2A11, SLC2A12, SLC2A4RG, SLC2A6, SLC30A5, SLC30A6, SLC31A1, SLC33A2, SLC35A3, SLC35A4, SLC35A5, SLC35B1, SLC35D1, SLC35D2, SLC35E3, SLC35E4, SLC35F1, SLC35F2, SLC35F6,
SLC35G2, SLC36A1, SLC36A4, SLC37A3, SLC38A10, SLC38A2, SLC38A7, SLC38A8, SLC38A9, SLC39A10, SLC39A11, SLC39A13, SLC39A14, SLC39A3, SLC39A4, SLC39A8, SLC3A2, SLC41A3, SLC43A1, SLC44A1, SLC44A3, SLC45A4, SLC46A1, SLC48A1, SLC49A4,
SLC4A1, SLC4A1AP, SLC4A2, SLC4A8, SLC52A2, SLC5A6, SLC60A1, SLC66A1, SLC66A2, SLC6A11, SLC6A12, SLC6A2, SLC6A3, SLC6A9, SLC71A2, SLC71A3P, SLC7A1, SLC7A2, SLC7A6, SLC8A1, SLC8A3, SLC9A1, SLC9A5, SLC9A6, SLCO2A1,
SLCO2B1, SLF1, SLF2, SLIT3, SMAD5, SMAD7, SMARCA2, SMARCAD1, SMARCAL1, SMARCB1, SMARCC1, SMARCC2, SMARCD1, SMARCD2, SMARCD3, SMC3, SMC6, SMCHD1, SMCR8, SMG5, SMG6, SMG7, SMG8, SMG9, SMIM12,
SMIM15, SMIM26, SMIM30, SMIM36, SMIM8, SMOC1, SMPD3, SMPD4, SMU1, SMUG1, SMYD4, SNAI2, SNAP23, SNAPC2, SNAPC5, SNCB, SND1, SNIP1, SNRNP200, SNRNP27, SNRNP35, SNRNP40, SNRPA, SNRPB, SNRPC,
SNRPD2, SNRPD3, SNRPE, SNRPF, SNRPG, SNTB2, SNTG1, SNW1, SNX1, SNX10, SNX13, SNX15, SNX17, SNX27, SNX29, SNX3, SNX30, SNX32, SNX5, SNX6, SNX8, SOBP, SOCS4, SOCS6, SOCS7,
SOD2, SON, SORBS2, SORBS3, SORCS1, SORT1, SOS1, SOS2, SOSTDC1, SOWAHA, SOX6, SP1, SP3, SP4, SP7, SPACA5, SPACA6, SPAG1, SPAG16, SPAG4, SPAG8, SPAG9, SPARCL1, SPART, SPAST,
SPATA13, SPATA17, SPATA20, SPATA33, SPATA4, SPATA7, SPATS1, SPATS2L, SPC25, SPCS2, SPDL1, SPDYA, SPECC1, SPEG, SPG21, SPHK1, SPHK2, SPIN1, SPIN4, SPINDOC, SPINK4, SPINK9, SPINT2, SPIRE1, SPIRE2,
SPMAP2L, SPNS1, SPNS2, SPNS3, SPOCK2, SPOP, SPOPL, SPPL3, SPR, SPRED1, SPRED2, SPRTN, SPRY1, SPRY2, SPRY4, SPRYD4, SPSB2, SPTB, SPTBN1, SPTBN4, SPTLC2, SPTSSA, SPTSSB, SQSTM1, SRA1,
SRBD1, SRCAP, SRCIN1, SREBF1, SREK1IP1, SRGAP1, SRGAP2, SRGAP2C, SRGAP3, SRI, SRP14, SRP68, SRP72, SRPK2, SRPRA, SRRM1, SRRM3, SRRM4, SRRT, SRSF1, SRSF10, SRSF11, SRSF2, SRSF3, SRSF4,
SRSF5, SRSF7, SRSF8, SS18, SS18L2, SSB, SSBP1, SSBP2, SSBP3, SSH1, SSPOP, SSR1, SSR2, SSR3, SSR4, SSRP1, SSTR3, SSUH2, ST20, ST3GAL1, ST3GAL2, ST3GAL4, ST3GAL5, ST3GAL6, ST6GAL1,
ST6GAL2, ST6GALNAC2, ST6GALNAC4, ST6GALNAC5, ST7, STAC, STAG2, STAG3, STAM, STARD10, STARD13, STARD3NL, STARD4, STARD5, STARD6, STARD9, STAT1, STAT2, STAT3, STAT5A, STAT6, STAU2, STC2, STEAP1B, STEEP1,
STIM1, STIM2, STING1, STIP1, STK10, STK11, STK11IP, STK17A, STK24, STK25, STK32A, STK32B, STK32C, STK33, STK38L, STK40, STKLD1, STMN2, STMN3, STMP1, STN1, STOML2, STON1, STON2, STOX1,
STOX2, STPG1, STPG2, STRA6, STRADA, STRIP2, STRN3, STT3B, STUM, STX10, STX12, STX16, STX16-NPEPL1, STX17, STX18, STX1A, STX2, STX3, STXBP2, STXBP4, STXBP5L, STYXL1, SUB1, SUCLG1, SUCLG2,
SUDS3, SUFU, SUGCT, SUGP1, SUGT1, SULT1C4, SULT2B1, SULT6B1, SUMF1, SUMF2, SUMO2, SUN1, SUPT16H, SUPT20H, SUPT3H, SUPT4H1, SUPT5H, SUPT7L, SUSD1, SUSD3, SUSD4, SUSD6, SUV39H1, SUV39H2, SV2B,
SVEP1, SVIL, SVOP, SVOPL, SWSAP1, SWT1, SYAP1, SYBU, SYCE1L, SYCE2, SYCE3, SYCP2L, SYF2, SYMPK, SYN2, SYNCRIP, SYNE1, SYNE2, SYNGR1, SYNGR2, SYNGR4, SYNPO, SYNPO2, SYP, SYPL1,
SYS1, SYS1-DBNDD2, SYT1, SYT11, SYT12, SYT2, SYT3, SYT4, SYT7, SYTL2, SZRD1, TAB1, TACC2, TACC3, TACO1, TADA3, TAF10, TAF13, TAF15, TAF1A, TAF1B, TAF1C, TAF3, TAF4B, TAF5,
TAF6, TAF6L, TAF7, TAFA2, TAFAZZIN, TAGLN3, TALDO1, TAMM41, TANC1, TANK, TAOK1, TAP2, TARBP2, TARS1, TARS2, TAS1R1, TAS2R14, TAS2R20, TASOR2, TATDN2, TATDN3, TAX1BP1, TBC1D1, TBC1D12, TBC1D13,
TBC1D14, TBC1D15, TBC1D16, TBC1D17, TBC1D19, TBC1D20, TBC1D22A, TBC1D23, TBC1D24, TBC1D28, TBC1D31, TBC1D5, TBC1D8, TBCC, TBCCD1, TBCD, TBCEL, TBL1X, TBL1XR1, TBL2, TBL3, TBP, TBPL1, TBX20, TBX3,
TBX4, TBX6, TBXAS1, TCAF1, TCAF2C, TCEA2, TCEANC, TCF12, TCF25, TCF3, TCF4, TCF7, TCFL5, TCHP, TCOF1, TCP11L1, TCP11L2, TCTN1, TCTN3, TDG, TDP2, TDRD3, TDRD7, TDRP, TEAD1,
TEAD3, TECPR1, TECTB, TEFM, TEK, TEKT2, TEN1, TENM2, TENM4, TENT2, TENT4A, TENT5B, TENT5C, TERF2, TERF2IP, TESK2, TET1, TET2, TET3, TEX10, TEX14, TEX2, TEX22, TEX38, TEX53,
TFAM, TFAP4, TFCP2, TFEB, TFIP11, TFPT, TFR2, TFRC, TG, TGFB1I1, TGFB2, TGFB3, TGFBI, TGFBRAP1, TGIF1, TGM2, TGS1, THADA, THAP11, THAP12, THAP5, THAP6, THAP7, THBS3, THEM5,
THEM6, THEMIS2, THG1L, THOC1, THOC3, THOC5, THOC6, THOC7, THSD4, THSD7A, THTPA, THUMPD2, THUMPD3, THY1, THYN1, TIA1, TIAM2, TICAM2, TICRR, TIGD2, TIGD4, TIMELESS, TIMM10, TIMM10B, TIMM13,
TIMM17A, TIMM21, TIMM29, TIMM44, TIMM9, TIMP1, TIMP2, TIMP3, TINAGL1, TIPARP, TIPE1, TIRAP, TJAP1, TJP1, TJP2, TJP3, TK1, TK2, TKFC, TKT, TLCD1, TLCD3B, TLCD4, TLCD4-RWDD3, TLE1,
TLE3, TLE4, TLE5, TLE6, TLK2, TLL2, TLN1, TLN2, TLX2, TLX3, TM2D3, TM4SF1, TM4SF4, TM7SF2, TM7SF3, TM9SF1, TM9SF2, TM9SF4, TMA16, TMA7, TMBIM1, TMBIM4, TMBIM6, TMC4, TMC6,
TMCC1, TMCC2, TMCO1, TMCO4, TMCO6, TMED10, TMED4, TMED5, TMED7, TMED8, TMEFF2, TMEM100, TMEM101, TMEM105, TMEM106B, TMEM108, TMEM116, TMEM120B, TMEM121, TMEM123, TMEM127, TMEM129, TMEM130, TMEM131, TMEM132A,
TMEM138, TMEM143, TMEM147, TMEM151B, TMEM161A, TMEM167B, TMEM168, TMEM170A, TMEM177, TMEM179B, TMEM18, TMEM192, TMEM201, TMEM204, TMEM205, TMEM208, TMEM214, TMEM219, TMEM222, TMEM229A, TMEM229B, TMEM230, TMEM233, TMEM237, TMEM242,
TMEM243, TMEM245, TMEM248, TMEM25, TMEM250, TMEM255B, TMEM258, TMEM259, TMEM263, TMEM267, TMEM268, TMEM272, TMEM273, TMEM37, TMEM39A, TMEM41A, TMEM41B, TMEM42, TMEM45A, TMEM50A, TMEM51, TMEM59L, TMEM60, TMEM62, TMEM63A,
TMEM63C, TMEM64, TMEM68, TMEM69, TMEM70, TMEM79, TMEM86A, TMEM87A, TMEM94, TMEM9B, TMIE, TMOD3, TMPO, TMPPE, TMT1A, TMTC1, TMTC2, TMUB1, TMX4, TNFAIP1, TNFAIP6, TNFAIP8, TNFRSF10C, TNFRSF14, TNFRSF19,
TNFRSF21, TNIP2, TNK2, TNKS, TNKS2, TNNI1, TNNT2, TNPO1, TNPO2, TNPO3, TNRC18, TNRC6A, TNRC6B, TNRC6C, TNS1, TNS2, TNS3, TNXB, TOB1, TOB2, TOE1, TOGARAM2, TOLLIP, TOM1L1, TOM1L2,
TOMM40, TOMM6, TOMM70, TOP1, TOP1MT, TOP2A, TOP3A, TOP3B, TOPORS, TOR1A, TOR1AIP1, TOR1B, TOR3A, TP53BP1, TP53BP2, TP53I13, TP53I3, TP53TG5, TPCN1, TPD52L2, TPGS1, TPI1, TPK1, TPM1, TPM3,
TPMT, TPP1, TPPP3, TPR, TPRA1, TPRN, TPST1, TPT1, TRA2A, TRA2B, TRADD, TRAF3IP2, TRAF4, TRAF6, TRAF7, TRAFD1, TRAIP, TRAJ3, TRAJ37, TRAJ56, TRAJ57, TRAJ7, TRAPPC12, TRAPPC13, TRAPPC14,
TRAPPC2, TRAPPC2B, TRAPPC2L, TRAPPC3, TRAPPC3L, TRAPPC4, TRAPPC9, TRAV5, TRBC2, TRBV12-4, TRBV13, TRBV23-1, TRBV25-1, TRBV30, TRBV5-7, TRBV6-4, TRDMT1, TRERF1, TREX1, TREX2, TRGV1, TRGV9, TRIB1, TRIB3, TRIL,
TRIM14, TRIM16, TRIM16L, TRIM2, TRIM23, TRIM24, TRIM25, TRIM28, TRIM29, TRIM33, TRIM35, TRIM38, TRIM39, TRIM41, TRIM44, TRIM46, TRIM47, TRIM52, TRIM56, TRIM62, TRIM65, TRIM9, TRIO, TRIOBP, TRIP11,
TRIP12, TRIP4, TRMT1, TRMT10A, TRMT1L, TRMT6, TRMU, TRPC1, TRPM1, TRPM7, TRPM8, TRPV2, TRUB1, TSC2, TSC22D1, TSC22D2, TSC22D3, TSC22D4, TSEN2, TSEN54, TSFM, TSGA10, TSHR, TSHZ1, TSKU,
TSLIG1, TSLIG2, TSLIG3A, TSLIG3B, TSLP, TSNAX, TSNAX-DISC1, TSNAXIP1, TSPAN11, TSPAN12, TSPAN13, TSPAN14, TSPAN17, TSPAN18, TSPAN19, TSPAN3, TSPAN31, TSPAN33, TSPAN4, TSPAN5, TSPAN8, TSPAN9, TSPO, TSPYL2, TSPYL4,
TSR1, TSSC4, TSSK3, TSTD2, TSTD3P, TTBK2, TTC12, TTC14, TTC16, TTC17, TTC21B, TTC23, TTC24, TTC27, TTC3, TTC38, TTC39A, TTC39C, TTC4, TTC5, TTC7A, TTC8, TTC9B, TTF2, TTI2,
TTLL7, TTLL9, TTYH2, TTYH3, TUB, TUBA1A, TUBA1B, TUBA4A, TUBB2B, TUBB3, TUBB4A, TUBB4B, TUBD1, TUBE1, TUBGCP4, TUBGCP5, TUBGCP6, TUFM, TULP4, TUSC1, TUSC3, TUT1, TUT4, TUT7, TVP23B,
TVP23C, TWIST1, TXLNA, TXN2, TXNDC11, TXNDC12, TXNDC15, TXNDC16, TXNDC5, TXNDC9, TXNIP, TXNL4A, TXNL4B, TXNRD1, TXNRD2, TYK2, TYMS, TYRO3, TYRP1, TYSND1, TYW1, TYW1B, TYW3, TZMP1, U2AF1L4,
U2AF2, U2SURP, UAP1, UAP1L1, UBA2, UBA3, UBA5, UBAC2, UBALD1, UBALD2, UBAP2, UBAP2L, UBASH3B, UBB, UBC, UBE2A, UBE2B, UBE2C, UBE2D2, UBE2D3, UBE2D4, UBE2E1, UBE2E2, UBE2E3, UBE2G1,
UBE2H, UBE2I, UBE2L3, UBE2O, UBE2Q1, UBE2Q2, UBE2R2, UBE2S, UBE2T, UBE2V1, UBE2V2, UBE2W, UBE2Z, UBE3B, UBE3C, UBE3D, UBE4B, UBL4A, UBL5, UBN1, UBOX5, UBP1, UBQLN4, UBR1, UBR2,
UBR3, UBR5, UBTF, UBXN1, UBXN2A, UBXN4, UCHL1, UCHL3, UCHL5, UCKL1, UFC1, UFL1, UGDH, UGGT1, UGGT2, UGP2, UHRF2, UIMC1, ULK3, UMAD1, UMPS, UNC119, UNC13D, UNC45A, UNC5A,
UNC5B, UNC79, UNC80, UNK, UPF1, UPF2, UPF3A, UPF3B, UPK3B, UPK3BL1, UPP1, UQCC1, UQCC2, UQCC4, UQCC5, UQCC6, UQCR10, UQCRB, UQCRQ, URGCP, UROD, USF1, USF3, USHBP1, USO1,
USP12, USP14, USP15, USP16, USP17L24, USP19, USP2, USP22, USP24, USP27X, USP3, USP30, USP31, USP32, USP33, USP35, USP36, USP39, USP40, USP42, USP44, USP46, USP47, USP48, USP49,
USP5, USP53, USP7, USP9X, USPL1, UTP11, UTP18, UTP23, UTP25, UTP3, UTP4, UTRN, UTS2B, UVRAG, VAC14, VAMP4, VAMP7, VAPA, VAPB, VARS2, VASH2, VASN, VASP, VAV2, VAV3,
VAX2, VBP1, VCF1, VCP, VCPIP1, VDAC1, VDAC3, VDR, VEGFA, VEPH1, VEZF1, VEZT, VGF, VGLL4, VILL, VIM, VIPAS39, VIPR1, VLDLR, VMA12, VMAC, VMP1, VOPP1, VPS11, VPS13A,
VPS13B, VPS13D, VPS25, VPS26B, VPS28, VPS29, VPS33A, VPS33B, VPS37A, VPS37B, VPS37C, VPS37D, VPS41, VPS45, VPS4A, VPS4B, VPS50, VPS51, VPS52, VPS72, VPS8, VPS9D1, VRK3, VRTN, VSIG10,
VSNL1, VSTM2L, VTA1, VTCN1, VTN, VWA5B1, VWA8, VXN, WARS1, WASF1, WASHC2A, WASHC4, WASHC5, WASL, WBP11, WBP1L, WBP4, WDHD1, WDPCP, WDR1, WDR11, WDR13, WDR20, WDR24, WDR25,
WDR26, WDR27, WDR3, WDR31, WDR33, WDR35, WDR36, WDR37, WDR38, WDR4, WDR43, WDR45B, WDR46, WDR5, WDR53, WDR54, WDR55, WDR59, WDR5B, WDR62, WDR7, WDR70, WDR74, WDR75, WDR76,
WDR77, WDR82, WDR83, WDR86, WDR89, WDR90, WDR91, WDR93, WEE1, WFDC2, WHAMM, WIPF2, WIPI2, WLS, WNK4, WNT2, WNT2B, WNT5A, WNT5B, WSB1, WSB2, WSCD2, WTAP, WWC1, WWOX,
WWP2, WWTR1, XAB2, XAF1, XKR9, XKRX, XPNPEP2, XPO1, XPO6, XPOT, XPR1, XRCC1, XRCC2, XRCC3, XRCC5, XRCC6, XRN1, XRRA1, XTBD1, XXYLT1, XYLB, YAE1, YARS1, YDJC, YIF1A,
YIPF2, YIPF3, YIPF4, YIPF6, YIPF7, YJU2, YKT6, YLPM1, YME1L1, YOD1, YPEL5, YRDC, YTHDC1, YTHDF2, YWHAE, YWHAG, YWHAQ, YWHAZ, YY1, ZACN, ZAN, ZAP70, ZAR1L, ZBBX, ZBED5,
ZBED6, ZBED8, ZBED8L, ZBTB1, ZBTB18, ZBTB20, ZBTB21, ZBTB25, ZBTB26, ZBTB35, ZBTB37, ZBTB38, ZBTB4, ZBTB40, ZBTB45, ZBTB5, ZBTB6, ZBTB9, ZC2HC1A, ZC2HC1C, ZC3H10, ZC3H11A, ZC3H12D, ZC3H14, ZC3H15,
ZC3H18, ZC3H3, ZC3H4, ZC3H6, ZC3HAV1, ZC3HAV1L, ZC3HC1, ZCCHC17, ZCCHC2, ZCCHC3, ZCCHC7, ZCCHC8, ZCRB1, ZCWPW1, ZCWPW2, ZDHHC11, ZDHHC12, ZDHHC4, ZDHHC6, ZDHHC8, ZEB1, ZEB2, ZER1, ZFAND2B, ZFAND3,
ZFAND5, ZFAT, ZFHX2, ZFHX4, ZFP2, ZFP3, ZFP30, ZFP36L1, ZFP36L2, ZFP37, ZFP41, ZFP62, ZFP64, ZFP82, ZFP90, ZFP91, ZFP91-CNTF, ZFR, ZFTA, ZFYVE16, ZFYVE27, ZGPAT, ZGRF1, ZHX1, ZHX1-C8orf76,
ZKSCAN1, ZKSCAN2, ZKSCAN4, ZKSCAN5, ZKSCAN8, ZMAT2, ZMAT4, ZMAT5, ZMIZ1, ZMIZ2, ZMPSTE24, ZMYM3, ZMYM4, ZMYM5, ZMYND11, ZMYND12, ZMYND19, ZNF10, ZNF101, ZNF106, ZNF107, ZNF112, ZNF117, ZNF12, ZNF121,
ZNF133, ZNF134, ZNF136, ZNF140, ZNF143, ZNF155, ZNF16, ZNF165, ZNF177, ZNF18, ZNF181, ZNF182, ZNF184, ZNF189, ZNF195, ZNF197, ZNF20, ZNF202, ZNF205, ZNF207, ZNF213, ZNF214, ZNF217, ZNF219, ZNF22,
ZNF221, ZNF224, ZNF225, ZNF226, ZNF227, ZNF23, ZNF232, ZNF233, ZNF235, ZNF239, ZNF248, ZNF251, ZNF254, ZNF26, ZNF260, ZNF267, ZNF268, ZNF276, ZNF28, ZNF280C, ZNF280D, ZNF281, ZNF284, ZNF285, ZNF286A,
ZNF286B, ZNF292, ZNF3, ZNF300, ZNF317, ZNF318, ZNF32, ZNF331, ZNF337, ZNF33B, ZNF34, ZNF341, ZNF343, ZNF35, ZNF350, ZNF354B, ZNF354C, ZNF358, ZNF362, ZNF365, ZNF367, ZNF37A, ZNF383, ZNF384, ZNF385A,
ZNF385D, ZNF391, ZNF395, ZNF41, ZNF410, ZNF416, ZNF419, ZNF420, ZNF423, ZNF426, ZNF428, ZNF431, ZNF432, ZNF436, ZNF439, ZNF441, ZNF442, ZNF444, ZNF45, ZNF460, ZNF461, ZNF467, ZNF473, ZNF48, ZNF483,
ZNF490, ZNF491, ZNF496, ZNF497, ZNF501, ZNF512, ZNF512B, ZNF513, ZNF518A, ZNF519, ZNF521, ZNF527, ZNF530, ZNF546, ZNF547, ZNF548, ZNF552, ZNF554, ZNF555, ZNF561, ZNF562, ZNF564, ZNF566, ZNF569, ZNF570,
ZNF572, ZNF573, ZNF574, ZNF575, ZNF577, ZNF580, ZNF581, ZNF584, ZNF585B, ZNF589, ZNF594, ZNF595, ZNF596, ZNF598, ZNF600, ZNF605, ZNF608, ZNF609, ZNF619, ZNF628, ZNF629, ZNF639, ZNF646, ZNF653, ZNF654,
ZNF655, ZNF658, ZNF664, ZNF668, ZNF670, ZNF670-ZNF695, ZNF672, ZNF674, ZNF675, ZNF680, ZNF681, ZNF684, ZNF687, ZNF688, ZNF689, ZNF697, ZNF7, ZNF700, ZNF701, ZNF704, ZNF706, ZNF708, ZNF709, ZNF710, ZNF711,
ZNF714, ZNF721, ZNF724, ZNF732, ZNF736, ZNF737, ZNF740, ZNF746, ZNF747, ZNF76, ZNF761, ZNF763, ZNF764, ZNF765, ZNF768, ZNF77, ZNF770, ZNF771, ZNF775, ZNF780B, ZNF781, ZNF782, ZNF785, ZNF786, ZNF787,
ZNF789, ZNF790, ZNF791, ZNF792, ZNF793, ZNF799, ZNF8, ZNF800, ZNF804A, ZNF805, ZNF821, ZNF823, ZNF827, ZNF839, ZNF845, ZNF846, ZNF853, ZNF875, ZNF878, ZNF879, ZNF92, ZNFX1, ZNG1A, ZNG1C, ZNG1E,
ZNHIT3, ZNRD2, ZNRF2, ZP3, ZPLD1, ZRANB2, ZRANB3, ZRSR2, ZSCAN12, ZSCAN16, ZSCAN21, ZSCAN25, ZSCAN26, ZSCAN29, ZSCAN30, ZSCAN31, ZSCAN9, ZSWIM3, ZSWIM6, ZSWIM8, ZSWIM9, ZUP1, ZWILCH, ZYG11A, ZYX,
ZZEF1, ZZZ3

Transcription factor: EBF3 (EBF transcription factor 3)
